retinitis pigmentosa 30
Homo sapiens, Alliance of Genome Resources disease annotations

A retinitis pigmentosa that has material basis in mutation in the FSCN2 gene on chromosome 17q25.

Identifier: DOID:0110406
Synonyms: FSCN2-related condition; RP30
Parent terms: is a retinitis pigmentosa
Evidence codes: IAGP association of genotype and phenotype; IEA electronic annotation

Associated genes (1):
- FSCN2 (fascin actin-bundling protein 2, retinal): implicated via orthology, IEA based on Fscn2 (Mmu) | implicated, IAGP
